Gene list: cellular macromolecule catabolic process
Species: Homo sapiens
Database: Harmonizome dataset GO Biological Process Annotations 2015
Description: The chemical reactions and pathways resulting in the breakdown of a macromolecule, any large molecule including proteins, nucleic acids and carbohydrates, as carried out by individual cells. (Gene Ontology, GO_0044265)
Link: http://amigo.geneontology.org/amigo/term/GO:0044265
Set type: biological process

Genes (696):
ABCE1, ADAMTS12, ADAMTS9, AGAP3, AGO1, AGO3, AGO4, AIFM1, ALKBH1, AMFR, ANAPC1, ANAPC10, ANAPC11, ANAPC2, ANAPC4, ANAPC5, ANAPC7, APC, APEX1, APEX2, APLF, APTX, ARIH1, ARRB1, ARRB2,
ATM, ATXN3, ATXN3L, AURKA, AURKB, BAG6, BAP1, BFAR, BIRC2, BLM, BMAL1, BNIP3, BNIP3L, BTRC, BUB1B, BUB3, CACUL1, CASC3, CASP3, CCNB1, CCNF, CCNH, CDC16, CDC20, CDC23,
CDC26, CDC27, CDC34, CDK1, CDK2, CDK7, CECR2, CHEK2, CHFR, CIT, CLN6, CLN8, CLOCK, CNOT1, CNOT10, CNOT11, CNOT12, CNOT2, CNOT3, CNOT4, CNOT6, CNOT6L, CNOT7, CNOT8, CNOT9,
COPS3, CPA2, CRBN, CSDE1, CTIF, CUL1, CUL2, CUL3, CUL4A, CUL4B, CUL5, CUL7, CUL9, CYCS, CYLD, DAB2IP, DCLRE1A, DCLRE1C, DCP1A, DCP1B, DCP2, DCPS, DDB1, DDB2, DDIT3,
DDX6, DEDD2, DENND3, DERL1, DERL2, DERL3, DFFA, DFFB, DHX34, DICER1, DIS3, DIS3L, DIS3L2, DNA2, DNAJB9, DNAJC10, DNASE1, DNASE1L1, DNASE1L2, DNASE1L3, DNASE2, DNASE2B, DROSHA, DTL, DXO,
ECPAS, ECRG4, EDC3, EDC4, EDEM1, EDEM3, EIF3E, EIF4A1, EIF4A2, EIF4A3, EIF4B, EIF4E, EIF4G1, ELOC, ENDOG, ENDOV, ERCC1, ERCC2, ERCC3, ERCC4, ERCC5, ERCC8, ERI1, ERLIN1, ERLIN2,
ERN1, ERN2, ETF1, EXO1, EXO5, EXOG, EXOSC1, EXOSC10, EXOSC2, EXOSC3, EXOSC4, EXOSC5, EXOSC6, EXOSC7, EXOSC8, EXOSC9, FAF1, FAN1, FBH1, FBXL12, FBXL15, FBXL19, FBXL2, FBXL3, FBXL4,
FBXL5, FBXL7, FBXO11, FBXO2, FBXO21, FBXO22, FBXO31, FBXO4, FBXO45, FBXO5, FBXO6, FBXO7, FBXO8, FBXO9, FBXW11, FBXW4, FBXW5, FBXW7, FBXW9, FEN1, FOXL2, FOXRED2, FZR1, GEN1, GPC1,
GSK3A, GSPT1, GSPT2, GTF2H1, GTF2H3, GTF2H4, H1-0, HDAC6, HECTD3, HERPUD1, HMGA2, HMGB1, HMGB2, HNRNPD, HPSE, HSP90B1, HSPA5, HTRA2, ISG15, ISG20, ITCH, JKAMP, KAT5, KCTD10, KCTD13,
KHSRP, KIF14, KLHL20, KLHL42, KPNA1, KPNB1, LIG1, LIN28A, LIN28B, LONP1, LSM1, LSM2, LSM3, LSM4, LSM5, LSM6, LSM7, MAD2L1, MAGEC2, MAGOH, MAN1B1, MANBA, MBD4, MEIOB, MGME1,
MLH1, MNAT1, MPG, MRE11, MTA1, MTPAP, MUS81, MUTYH, MVB12A, MVB12B, NANOS2, NBAS, NCBP1, NCBP2, NDFIP1, NEDD4, NEDD4L, NEDD8, NEIL1, NEIL2, NEIL3, NEK2, NEU4, NFE2L2, NGLY1,
NHLRC1, NME1, NOCT, NPLOC4, NSFL1C, NTHL1, NUB1, NUDT16, OAS2, OGA, OGG1, OS9, PABPC1, PABPC4, PAIP1, PAN2, PAN3, PARN, PATL1, PCBP2, PCNP, PCSK9, PCYOX1, PCYOX1L, PELO,
PINK1, PLK1, PML, PNKP, PNPT1, PNRC2, POLD1, POLR2D, POLR2G, POP1, PPP1R8, PPP2CA, PPP2CB, PPP2R1A, PPP2R2A, PPP2R5C, PPT1, PRKN, PSMA1, PSMA2, PSMA3, PSMA4, PSMA5, PSMA6, PSMA7,
PSMA8, PSMB1, PSMB10, PSMB11, PSMB2, PSMB3, PSMB4, PSMB5, PSMB6, PSMB7, PSMB8, PSMB9, PSMC1, PSMC2, PSMC3, PSMC4, PSMC5, PSMC6, PSMD1, PSMD10, PSMD11, PSMD12, PSMD13, PSMD14, PSMD2,
PSMD3, PSMD4, PSMD5, PSMD6, PSMD7, PSMD8, PSMD9, PSME1, PSME2, PSME3, PSME4, PSMF1, PTPN23, PTTG1, PYM1, RAB12, RAB7A, RAD1, RAD23A, RAD23B, RAD50, RAD51C, RAD52, RAD9A, RBBP8,
RBCK1, RBM8A, RBX1, RC3H1, RFFL, RHBDD1, RIPK1, RLIM, RNASE2, RNASE3, RNASE6, RNASEH1, RNASEH2A, RNASEH2B, RNASEH2C, RNASET2, RNF103, RNF111, RNF115, RNF121, RNF126, RNF168, RNF175, RNF187, RNF20,
RNF216, RNF34, RNF4, RNF40, RNF5, RNF6, RNF8, RNH1, RNPS1, RPA1, RPA2, RPA3, RPL10, RPL10A, RPL11, RPL12, RPL13, RPL13A, RPL14, RPL15, RPL18, RPL18A, RPL19, RPL21, RPL22,
RPL23, RPL23A, RPL24, RPL26, RPL26L1, RPL27, RPL27A, RPL28, RPL29, RPL3, RPL30, RPL31, RPL32, RPL34, RPL35, RPL35A, RPL36, RPL36A, RPL37, RPL37A, RPL38, RPL39, RPL3L, RPL4, RPL41,
RPL5, RPL6, RPL7, RPL7A, RPL8, RPL9, RPLP0, RPLP1, RPLP2, RPS10, RPS11, RPS12, RPS13, RPS14, RPS15, RPS15A, RPS16, RPS17, RPS18, RPS19, RPS2, RPS20, RPS21, RPS23, RPS24,
RPS25, RPS27, RPS27A, RPS28, RPS29, RPS3, RPS3A, RPS4X, RPS4Y1, RPS5, RPS6, RPS7, RPS8, RPS9, RPSA, SDF2L1, SEC61B, SEL1L, SELENOS, SETMAR, SIAH1, SIAH2, SIAH3, SIRT1, SIRT2,
SKP1, SKP2, SLX4, SMARCAD1, SMG1, SMG5, SMG6, SMG7, SMG8, SMG9, SMUG1, SMURF1, SMURF2, SPATA18, SPO11, SPOP, SPOPL, SQSTM1, STT3B, STUB1, SUPV3L1, SYVN1, TATDN1, TATDN2, TATDN3,
TBL1X, TBL1XR1, TDG, TENT2, TENT4B, TGFB1I1, THRAP3, TMEM67, TNFAIP1, TOM1L1, TOPORS, TOR1A, TREX1, TREX2, TRIM13, TRIM38, TRIM63, TRIM9, TRPC4AP, TSG101, TTC3, TUT1, TUT4, TUT7, UBA1,
UBA52, UBA6, UBA7, UBAP1, UBB, UBC, UBD, UBE2A, UBE2B, UBE2C, UBE2D1, UBE2D2, UBE2D3, UBE2E1, UBE2G1, UBE2G2, UBE2H, UBE2I, UBE2J1, UBE2J2, UBE2K, UBE2L3, UBE2L6, UBE2N, UBE2R2,
UBE2S, UBE2U, UBE2V2, UBE2W, UBE3A, UBE4A, UBE4B, UBR1, UBR2, UBR3, UBR5, UBXN1, UBXN11, UBXN2A, UBXN2B, UBXN8, UCHL1, UCHL3, UCHL5, UFD1, UHRF2, UNG, UPF1, UPF2, UPF3A,
UPF3B, USP1, USP10, USP11, USP12, USP13, USP14, USP15, USP16, USP17L1, USP17L10, USP17L11, USP17L12, USP17L13, USP17L17, USP17L18, USP17L19, USP17L2, USP17L20, USP17L21, USP17L22, USP17L3, USP17L4, USP17L5, USP17L7,
USP17L8, USP18, USP19, USP2, USP20, USP21, USP22, USP24, USP25, USP26, USP27X, USP28, USP29, USP3, USP30, USP31, USP32, USP33, USP34, USP35, USP36, USP37, USP38, USP39, USP4,
USP40, USP42, USP43, USP44, USP45, USP46, USP47, USP48, USP49, USP5, USP50, USP51, USP53, USP54, USP6, USP7, USP8, USP9X, USP9Y, VCP, VPS28, VPS37A, VPS4A, VPS4B, WFS1,
WNT1, WWP1, WWP2, WWTR1, XBP1, XPA, XPC, XRCC3, XRN1, XRN2, YOD1, ZFP36, ZFP36L1, ZFP36L2, ZHX2, ZMPSTE24, ZNRF1, ZNRF3, ZPR1, ZRANB3, ZSWIM9
